# Renal Phosphate Wasting Disorders

Organism: Rattus norvegicus
Source: Rat Genome Database disease ontology annotations
Evidence codes: ISO sequence orthology

Increased urinary phosphate excretion that can result in hypophosphatemia and depletion of total body phosphorus stores. This can lead to abnormal skeletal growth and deformities.

Genes annotated directly (1):
- Slc34a3 (solute carrier family 34 member 3): ISO from ClinVar

Identifier: DOID:9009025
Synonyms: renal phosphate wasting
Parent terms: is a phosphorus metabolism disease
